Gene list: non-small cell lung cancer cell line
Species: Homo sapiens
Database: Harmonizome dataset TISSUES Text-mining Tissue Protein Expression Evidence Scores
Set type: tissue
Association: protein-tissue associations from automated text-mining of biomedical literature
Measurement: association by text-mining

Genes (1189):
EGFR, TP53, CASP3, PCSK9, AKT1, BAX, CXCL8, ANXA5, BIRC5, CASP9, H2AX, ATP2C1, IL1B, CDH1, PARP1, PTGS2, NFKBIA, CCND1, NRAS, TNFSF10, CASP8, MMP2, MET, KRAS, BCL2L1,
JUN, TNF, MMP9, HRAS, CDKN1A, ATM, CCNB1, ERCC1, ICAM1, MTOR, CHEK1, HSP90AA1, STAT3, HDAC9, PTEN, EML4, XIAP, SRC, TGFB1, CDK4, MAPK8, CDK2, PRKDC, ERBB2, HIF1A,
MDM2, IRF3, PTGES, ZEB1, DUS2, CDC25C, RBM5, ALDH1L1, TYMS, BCL2, NR3C1, ERBB3, PLAU, VEGFA, RIGI, PRDX1, FN1, RELA, CAT, MAPK3, MAP2K1, SFTPC, TOP1, MVP, EIF2AK3,
TERT, DEFB4A, IGF1R, CDKN2A, RAD51, DDIT3, BECN1, ATG5, ATXN3L, CDC25A, MSANTD3, PROS2P, CDK1, SOD2, STAT1, SRSF1, NQO1, HMOX1, IL6, PROM1, HNRNPA2B1, STK11, BCL2L11, ADH5, IFNA1,
BIRC7, CDK6, DNTT, CXCL5, HDGFL3, LAYN, MX1, BIRC3, RASSF1, PLK1, ABCC3, PPARG, CCL2, NFE2L2, KEAP1, MUC5B, KAT5, MIR98, CRYZ, CDH2, AIFM1, DDX19A, TXN, ABCG2, ALK,
USP47, HSPA4, PCNA, DIABLO, SIPA1L2, SNX1, HBE1, KRT8, FASLG, HOXD3, ELANE, MAPK14, HIPK4, HPGD, DECR1, SKA2, CYP1A1, PIK3CA, SMAD2, RRM1, RASSF8, EPHA2, BIRC2, OGG1, HSF1,
TNFRSF10B, RPS6KB1, KHDC4, CSF2, ANXA1, DNMT3B, MAP4, XPA, ALDH1A1, FHIT, CADM1, TP53I3, SKP2, PLA2G4A, RAC1, MTA1, FZD9, APAF1, TNFRSF1A, INTS7, IFNL1, CD44, RAC3, CASP7, F2RL1,
DEPDC1B, EIF4EBP1, PRDX5, CCND3, CYP1B1, ABCC1, H3-7, TIMP2, PEBP4, SMAD3, HDAC1, TNFRSF10A, H3-3B, H3-3A, JAK2, CCNL2, NPRL2, FBXW5, H4C3, H4C2, H4C1, H4C6, H4C5, H4C4, H4C12,
H4C11, H4C9, H4C8, H4C15, H4C14, H4C13, H4C16, JOSD1, MAPK9, ABCB1, CXCL10, DNMT1, MIR21, AXL, TM4SF20, PALM3, STAT2, TRIB2, TXNRD1, MMP7, IL1A, RARB, RHAG, HNF4A, SLPI,
ATR, HDAC6, ABCA3, TLCD3A, MYO19, DESI2, ISG20, AREG, GPX1, CCL5, SCNN1A, SNAI1, CREB1, TUBA1A, RHOB, WNT7A, MAP1LC3B, VCAM1, GSR, PRMT1, PXN, SOCS3, MINDY3, TMEM88, XRCC6,
ERCC4, IGFBP3, MMP1, IFNB1, MIR192, MCRIP2, CDKN1B, LRRC24, FLT1, PIAS3, DHFR, AKR1C1, ZEB2, GPX5, TBC1D8, IGF1, TLR3, SFTPD, GPX4, MUC1, SNRPB, TLR4, SEBOX, MAP2, RALA,
CFLAR, NDRG1, PCBP1, SIRT1, USP30, CAV1, ING4, EREG, RB1, PPM1D, FADD, NR1I2, ISG15, RRM2, ERN1, POLD4, CD46, CCNE1, ITGA3, BBC3, FOS, MAGOH, CTSL, RBM8A, FGF2,
SEZ6L, AXIN1, DNAH8, MAPT, FPGS, ACO2, EIF5A2, VEGFC, WIF1, MAGOHB, NEMF, AURKB, SULF1, ALB, TIMP1, NOS2, CARD17P, GSTA1, IL24, PNMA1, CHRNA4, ALDH1L2, TWIST1, SCGB1A1, PTGS1,
XBP1, CASP2, KIF5B, DDIAS, GADD45A, PHLPP2, MMP10, ERBB4, TJP1, GAPDH, SQSTM1, RALBP1, SULF2, CCNE2, F2, PRR13, DLC1, EGR1, FTH1, EZH2, PPP2R1B, CCR3, KDR, P2RY6, MIRLET7C,
SEMA3B, PTGR2, ZHX2, GSTA3, ARIH1, ADARB1, ADAM17, GSTA4, GSTA2, CSRNP1, CDC25B, ANXA2, CERS5, PPIA, FUT8, FTL, EPAS1, MIR93, SMG1, PLAAT4, CD63, VPS26B, PARP3, IRF1, IREB2,
BRD4, GSTP1, WNT2, MAVS, EIF5A, CT47A9, TOMM5, CCL13, MIR197, PARG, ELMOD2, HDAC2, IFIT2, SLC35B3, MYC, MPP3, IL22RA2, ROS1, CACNA2D2, MRPS7, ACO1, TSPO, TK1, IGSF3, HMGB1,
SLC28A1, ALDH3A1, NFE2L3, DUSP1, LRP1B, AKR1C2, PTRH2, PI3, GRP, IGDCC4, GTF2H2, CT83, IRF7, USF2, TRO, XPC, RECK, ITGA2, CHD6, AHR, CXCL6, NEDD9, TNS1, PRMT5, VTCN1,
MAP2K4, CAPN12, DCK, HPSE, SLC34A2, MYD88, BUD23, CYP4F2, GSS, BRCA1, DAB2, ITGAV, VPS26A, RNF146, IL22RA1, PLD2, SLC29A1, NMBR, HSP90B1, ENO1, TFPI2, MRM2, AQP5, SP1, RAP2A,
TLR5, UBA7, MCL1, BMP2, PPP1CA, TF, EIF4E, ARID2, TYRO3, SESN2, ATP11C, EP300, DRAM1, CAMP, DUSP6, FAM3C, CIMIP1, E2F1, MIR203A, ESR1, FTSJ3, RASSF5, PTPA, GSK3B, AKR1A1,
SPP2, SSTR2, HDGF, TBC1D10A, PSEN2, PLA2G10, IKBKB, KCTD10, AKR1B10, CFTR, CBR1, ALKBH2, CCL26, SPHK1, FBXO45, ARIH2, HSPA8, MEOX2, KNG1, DYNLRB1, RBMS1, EIF4B, PPP2R5B, RBL2, PPP1R13L,
TM4SF1, SFTPA2, TXNDC5, LCN2, BCL2L2, PGF, PCSK7, ZBP1, LAMP1, IFIT1, ARHGAP10, ZNF12, GLYCTK, CRKL, ZNF160, CTSB, ATF6, FCN2, TGFBR2, HK2, TOPBP1, SPP1, MPHOSPH9, IL4, ITGB4,
DDX19B, PARP4, ENDOG, PDCD4, CBR3, TSPYL5, CXCL1, PLA2G2A, ACER2, KRT18, ESF1, TRIM28, ESRP2, TFRC, CCR7, HNRNPC, NOTCH3, USP25, TIMM8B, SLC28A3, ITGB1, CLDN1, EVA1A, CREBBP, UQCRFS1,
ITGB5, SLC35F2, ATG12, PRDX6, MIR145, TLR2, USP3, E2F4, GADD45B, MIR190A, GABPB1, GLB1, MIR107, TM4SF4, CDA, PTAFR, SNRPE, MAP2K6, ANXA4, NUCLEOLIN, PDE4A, XRCC4, CXCR2, PLK3, SMAD4,
FOXM1, TUSC2, RPL39L, CLDN11, GABBR2, RAD9A, TUBD1, PCCA, PRKN, MND1, CYP2F1, XRCC5, IFNL2, DOK5, DDX21, ADGRG1, CNTROB, IL20RA, AURKA, DNMT3A, NFKBIB, PLCB4, GSN, TRAT1, MIR95,
ZBTB7A, TSPYL4, ADGRB1, RPTOR, COL18A1, BUB3, RPL39, ABCC2, PPIG, DNAJB1, CDCP1, B4GALT6, DUT, MYH14, UNG, SFN, SLC25A23, SKA1, NOTCH4, IFIT5, CTNNB1, GPR65, PLK2, GSPT1, DNAI2,
MAP3K14, MIR210, RCVRN, JAK1, CTSD, ERCC5, PCDH20, JUND, CXCL12, CENPW, NIPSNAP1, MIR17, MAP2K3, AKT2, RCHY1, ZNF224, PEBP1, HMGA2, PAK5, STK3, CDK20, BMI1, CERK, TNFSF12, OCLN,
RIPK1, CD80, UTP20, ID3, CIP2A, STAT6, TGFB2, WASF2, TLE5, ANLN, WDR45, FCN1, BAD, CDK7, TSG101, GPR32, KMT5B, PTPN11, SFRP1, CAMKK2, CSPP1, CXCL3, CLDN7, FZD8, HNRNPDL,
CYSLTR2, TMSB15A, APOL2, MMP3, TYMP, TCF3, SLC39A8, VDAC2, IQCB1, ECE1, GOLGA2, IGFBP2, PDCD5, USP33, BTG1, HGF, IL4I1, CCL11, ZMYND10, CRK, SLC17A9, SIGIRR, SERPINE1, CTR9, EFNA1,
ABCC13, RPLP0, CALR, LIMD1, PLA2G1B, DAP, FBXW7, DKK3, PCBP4, AK6, CPEB1, ABCC5, TGFBR3, ACE2, CASP6, MMP14, MIR214, FBXO43, MBTPS1, PARP2, THOC1, GCG, PYY, TOB1, GPR119,
GLP1R, CLCA1, BAG3, DPP4, GPBAR1, MALT1, SCGB3A1, SCP2, DHDH, CYP2B6, SULT1A4, GIP, MGMT, INS, RNASEL, RND3, ROBO4, THY1, GSTM2, DCLK3, GSTM3, MSLN, SULT1A1, FECH, NTPCR,
SCN3A, DCAF1, NECTIN1, CD40, HMGN5, AFDN, SEPHS1, NECTIN4, GLP2R, CD40LG, SCN8A, HNRNPA3, PCSK1, GRIN3B, WNT3A, CYP24A1, STC1, RARS1, CDH11, GPR162, CCL21, VDR, RPL11, FFAR2, FUT4,
CD4, FFAR4, GABRE, TBXAS1, DERL1, JUP, ADCY2, B4GALT7, HLA-A, CYB5A, UGT1A3, APC, INHBA, TAS2R9, GRM8, LPO, SST, TCF7L2, CD58, CHST11, UGT1A7, UCHL3, XRCC2, RPS6, UGT1A10,
UGT1A8, UGT1A5, CDH6, UGT1A4, GNAT3, HLA-B, ANTXR1, ST6GALNAC3, AZGP1, UGT1A9, PCSK2, NOTCH1, ALOX15, RAD51C, RNASEH2A, ULBP2, PVR, SCGB1D2, CDKN2D, HBEGF, CCK, SYCP3, ARID1A, GRIK4, IL2,
KCNJ3, ULBP1, STMN1, LYZ, AKR1C4, ATP5PO, PPY, FSCN1, COL4A2, RAD51D, VRK2, SMAD5-AS1, DSG3, RAPGEF4, C3, HPRT1, GHRL, CCNY, CUL1, GCLC, FGG, NMI, MMP12, STK26, ENOX2,
HMGCR, TCL1B, SLC22A3, SCARF1, RPS7, ADRB2, CABYR, B2M, IL17RC, MAPKAPK2, SLC22A2, KCNJ12, A4GALT, PPIF, ATRX, BHLHE40, LETM1, SFTPB, H2AC14, H2AC7, H2AC12, XAF1, CXADR, ROMO1, H2AJ,
PNO1, MACROH2A2, ALKBH3, CCNA1, HTR1E, EFEMP1, GZMA, VPS72, OPN3, H2AC17, H2AB1, H2AB2, H2AZ2, CCL3, ACTG1, H2AC11, BHLHE23, E2F5, MGAM, BCAS2, PLA2G2D, NAPSA, ITGB3, CSGALNACT2, PAK1,
CCL17, MIR222, H2AC8, H2AC4, IFI35, DSG1, DHX15, NGF, FDXR, EMP1, MAPK11, FKBP4, SLC25A18, MCM2, RNF17, LPAR5, ICAM2, MYOM3, SCNN1G, IFITM3, APLF, TOP3A, RAB11FIP1, ARHGAP17, CFL1,
ANO7L1, CCDC88C, NKRF, SMAD7, NKAIN2, RNF6, POPDC1, TRPA1, GNA15, COX7A1, SASH1, MACROH2A1, EN1, DVL1, SLC22A1, GNA11, AGER, RPS15A, ASGR2, IL31, ICAM4, ADAMTS12, TMPRSS2, ACTB, KRT7,
RAD50, CD3D, ACAA1, CSF1, GPRC6A, FFAR1, TCF7, ACP3, CHRM3, ACAA2, GCGR, CD99L2, SELE, SELL, AVIL, MARS2, NCAM1, IGLV3-19, IL3, TBX5, MCM7, CDH4, ANXA7, GOT2, NTS,
PDE12, GAST, CD5, BNIPL, L1CAM, HLA-DRB4, CD2, WDR13, IGIP, PRTG, PTBP1, UBC, IFNA6, RPS27A, DSP, ST6GALNAC5, MDK, SMARCA4, LIG4, WDR11, PPID, APRT, ADGRG6, XPO1, PTPRG,
ITGB2, ITGAL, UBB, FZD5, FAS, BHMT2, AP1S1, PTPN1, PCDH19, IFNG, NPY, CLDN4, KCNA5, PYGB, POMC, PYGL, GJA1, GRIA4, PYGM, PAX4, IGSF5, SARS1, TPI1, M6PR, MRAP,
FBXO17, PNMA6A, POU5F1, DNASE1, SENP3, CDH5, LHCGR, FKBP5, SFRP2, GP9, SCGB1D1, NEUROD1, NR1H4, AK2, CASD1, TSHB, GIPR, PCDH12, AMOTL1, PRAMEF20, GCK, NCR1, NRCAM, ECI2, IFNA4,
CD8A, FFAR3, RSPO3, H3C7, H3C8, H3C4, H3C12, H3C11, HDLBP, H3C2, RARA, NEUROG3, CENPV, ALPG, ALPL, CD9, ALPP, CHSY1, ERVW-1, EMB, RDX, MC4R, MICA, SLC10A3, SLC2A2,
HLA-G, NCKAP1, EPCAM, H3C6, NAMPT, PGRMC1, NECTIN2, PLIN2, HBA1, CHGA, IGF2R, PAX6, H3C3, H3C10, KCNB1, LCTL, GUSB, CSAG3, CSAG2, CASR, PCDH7, H3C1, HBA2, FLII, PDCD2,
CD8B, IL2RA, PNP, ACKR1, UGT1A1, IGLV5-48, MSN, CDC42, DBN1, C2, OPTC, HLA-E, GRM1, STX5, VAMP4, INSL5, RXFP4, CROCC, LARGE2, JAML, FST, CPE, PCDH11Y, LTA, CALM3,
CALM2, CALM1, CD38, IRS2, PIGG, TBX1, PNMA2, HTR3A, PAQR7, PCDH11X, TAS2R38, HLA-DQB1, MCAM, HLA-DPB1, CD72, FRAT1, BTNL2, KIF20A, GPR176, ADK, HLA-DRB1, IQGAP1, DSC3, GSTM1, GUK1,
FAF1, HLA-DRB5, HFE, TMPRSS13, RAPGEF2, TPGS2, TSHR, PARD6A, ADA, LOX, RBMS2, LPP, VCL, EPRS1, CAST, SPTA1, GDF15, LIG1, GABBR1, PCDH1, IFNA21, GRIA1, TOM1, SLC3A2, FSHR,
KTN1, BNIP2, ANOS1, AP1M2, RAB13, CAMLG, MBP, WNT1, DLAT, CFH, HMGCL, IFNA17, AKR1B1, PPP1R13B
